Organism: Homo sapiens
Source: ChEA3 tissue library, ovary
Content: genes co-expressed with the factor in samples of this tissue

Co-expressed genes (300):
GNAT2, MTATP8P2, RP5-994D16.11, RP11-173G21.1, RP11-20I20.1, HSPA8P7, CA6, PDE8A, RP11-341D18.5, CTD-2049O17.1, RGS6, YPEL2, RP1-140K8.2, CCDC121, KRT17P3, CHORDC2P, NPM1P22, CD8B2, VN2R3P, MGAT4EP, PPP1R27, ZAR1L, AC005086.2, RP11-123N4.4, CTD-2535L24.2,
GSTT4, RPS27P29, AC002075.4, RPS27P23, AC005281.1, OR4N1P, RALGPS2, TUBBP10, AC093106.6, RAD1P1, RPLP2P1, AC108059.4, RP11-419M24.1, SAP18P2, SETP7, RP11-609L23.2, RP1-308E4.1, OR4A11P, KRT8P3, RPL12P21, CTA-326K9.1, FDPSP4, AC007064.22, UBE2L4, RP11-336N8.2,
RP11-158D2.1, RP11-646E18.3, SFR1P1, MT1HL1, SLAMF9, RP11-679I18.4, AC002310.10, RPS7P12, GPR26, MIX23P5, SETP1, CICP2, SLC19A4P, C13orf42, RP11-252I14.1, RP11-262M14.2, TAF9BP2, RP11-179A10.2, FRA10AC1, BLOC1S1, LRRC49, HSPE1P27, RPL23AP80, DNAJC19P8, EBAG9P1,
HNRNPDLP2, SLC39A12, HNRNPA3P1, TRBV5-6, RP11-193H5.8, SERPINB13, RP5-860F19.8, NOP56P3, BTN3A2, RP11-534L20.4, XKR3, ZSCAN16, TLCD2, RP11-255B23.1, RP5-849H19.2, OR5P4P, MGST3, RP11-87O11.1, CLNS1AP1, TBX5, PSMB7P1, CDCA4P1, EYS, RP11-417N10.5, RBBP4P1,
ZNF221, CBX5P1, RNF212B, SINHCAFP1, ASZ1, OR2V1, KPNA7, DRC7, NAT1, RP13-177J6.4, RP11-403I13.9, KRTAP5-4, AKR1B1P1, KRT9, OR7G1, CEACAMP2, TAF1B, HNRNPA3P10, RP11-397J20.1, BSPRY, RP11-692C23.1, MIA, L1TD1, LARP1BP1, HMGB3P24,
INPP5B, OR4C14P, OR6C69P, AF121897.4, RP11-393I2.2, DNAAF1, RP4-535B20.2, RPL29P12, HNRNPA1P24, RP11-166J5.1, RP11-454H13.1, RPS19P3, CH507-254M2.5, RP11-617J18.1, RP11-567G24.1, OR5F1, GTSF1L, SPCS2P3, ALG1L14P, SLC4A9, FBXO40, MYT1L, GAPDHP27, CA1, CDK4P1,
BTBD18, HMGB1P16, RP11-294C11.10, CTD-2122P11.1, MTCYBP23, RP11-648L3.1, RP11-738O11.9, ILDR1, NPAP1P3, HNRNPA1P66, FGD5P1, RP11-266L9.1, RP5-1119A7.11, MOCS1P1, RPL23AP3, KATNBL1P2, H2AB1, APOOL, SPATA17, ZNF215, PRSS3P5, MTATP6P20, RPL7P10, AC073063.10, RP11-353H3.1,
GLIPR1L2, CYP4F25P, RP11-430C1.2, GPR141, GPRASP3, MTND5P10, RAB6C, ZNF566, CTBP2P4, GRHL2, SLC25A5P7, MTCO3P40, CRIPTO, HSFY2, ATOH7, HSPD1P15, CBY1, HMGB3P19, VDAC1P10, CRIPTOP6, PLEKHA3, RP11-30L15.4, LIPT1, CIAO2A, ZNF887P,
UBE3D, LRRC37A14P, TPM3P2, PTMAP5, CRBN, CKAP2L, AMZ2P2, OR7E41P, MPZL3, LILRA1, RP11-142L4.3, MARK3P1, PTGES3P1, AC098817.5, AGAP7P, ACRBP, OR52B5P, TAGLN2P1, ZSCAN5DP, RPL6P30, PCDHGA9, PA2G4P2, EMCN, MPV17, AC098824.6,
RPGRIP1L, RP11-549B18.3, SDHCP4, OR8K4P, CD207, VAMP8, RP11-34P13.16, HMGB3P2, Z95114.7, SOWAHB, EFCAB10, CTRL, ARHGAP42P2, LIPH, UCN2, VDAC2P1, ADAM20, MORN4, RP11-628J14.1, RP11-6B6.3, TATDN2P1, RP11-12A20.4, GUCY2GP, EYA3, RP11-43P8.2,
PRIMPOL, AC115617.2, SUPT20HL2, NCALD, JRKL, CABP4, ADAM24P, MYOCD, NPB, RP5-1059H15.1, RP11-463H24.1, CDKL1, CDK2AP2P2, KRT18P8, USP17L16P, SUPT3H, ZBED2, CTD-2207L17.1, OGFOD1P1, PLA2G10, UNC93B6, AC018865.5, UBE2V2P3, LAMB4, RP11-667M19.9,
RPSAP48, RP11-340I6.5, ZNF502, C3orf70, AC017035.2, KCNE4, RP11-1267H10.2, PTGES3P3, RBMXP4, CCNG1P1, AURKAP1, LGALS9DP, CLP1, KIR3DX1, UGT1A2P, CCNI2, OR7A17, RP11-313I2.5, RP11-567O18.1, RP11-296A16.1, IER2, STAG3L5P, OR13Z1P, STARD5, AZGP1P2

Transcription factor: GRHL1 (grainyhead like transcription factor 1)
